HP_REDUCED_VISUAL_ACUITY
Homo sapiens, MSigDB 2026.2.Hs, Human Phenotype Ontology

Reduced visual acuity

Exact source: HP:0007663

Members (638):
RPGR, CREBBP, TOPORS, POLR3GL, NF1, TSEN54, CLEC3B, DOT1L, POU3F4, AP4M1, ABCD1, HCCS, GUCA1B, TSEN15, RNU4-2, GNAT2, ATP5F1A, FKTN, OPN1LW, PCYT2, SLC1A3, TUBA1A, RNU6-2, CRLS1, MIR204,
ACTB, ASPH, GLB1, ATF6, TRIM32, MAFB, NUBPL, POMT1, LTBP2, EPG5, WDPCP, ITGA2B, CHN1, LMBRD2, KLC4, AP4E1, ITM2B, IDH3G, PSAP, RNU6-9, PDE6C, C1QBP, HPS4, MAK, HPS1,
ZFYVE26, NAA10, MLXIPL, ZNF423, C1QTNF5, SCO2, RDH8, UBAC2, FOXL2, CD247, CNGB1, MERTK, VCAN, ITGB3, ALG3, DHX38, PHOX2A, HK1, ATOH7, BBS2, CA4, MTRFR, SMO, VSX1, CHST3,
NDUFAF8, ARNT2, SELENOI, VPS13B, NDUFAF2, SCN1A, KCNV2, IQCB1, CAPN5, UNC119, PAX2, UBIAD1, RP1L1, EIF4A2, PCDH15, BCOR, DRAM2, PLG, LONP1, POLG, LRP5, SPOUT1, SAXO6, RNU12, PTBP1,
SNRNP200, PQBP1, NDUFAF4, CEP290, SCAPER, NDUFAF1, CRX, BBS7, GRHL2, REEP6, ELOVL1, LAMP2, ALDH3A2, ABCC6, COQ8B, BORCS8, FZD5, BBS9, H1-4, MFSD8, ASNS, NPHP1, SCYL1, ZEB1, COL4A1,
MAP3K7, ARHGEF2, BLOC1S3, H4C9, AFF4, CTNNA1, MYO7A, IL2RB, CDC42BPB, NDUFS1, IFT74, PDE6B, B3GAT3, HGSNAT, IDH3B, HPS5, PPT1, HIVEP2, KCNN2, KLRC4, PDZD8, ATXN7, AP4B1, MED25, TANGO2,
DPP6, FAM177A1, TIMP3, TRIO, MEFV, MT-ND3, LRPAP1, ADAMTSL4, SDHAF1, XRCC4, POMK, PDHA1, SAMD7, KCNJ13, YME1L1, OCRL, NDUFA11, AP1G1, PUF60, AP4S1, DYRK1A, RNU6-8, TIMMDC1, NDUFV1, BBIP1,
TM2D3, CLCN6, MKKS, IFT27, XYLT2, CHRDL1, RGS9, TACSTD2, B3GALNT2, AHR, MCAT, ARSA, WARS2, DCT, RHOA, RIC1, OSTM1, PDGFB, IMPDH1, PTPN2, SMCHD1, KIZ, NDUFB9, C4A, ZNF408,
TBX1, LRP6, FBN1, VPS11, TCF4, AHI1, MAPKAPK3, TULP1, COL11A1, MARK3, UCHL1, MTRR, PROS1, AGBL5, ADGRV1, FDXR, EBP, COL8A2, FGFR3, COL25A1, CCDC28B, AIPL1, CDH3, H4C3, ATP5F1D,
FKRP, ZNF513, BTNL2, COL2A1, PAX6, DHDDS, SEMA4A, B4GAT1, RBMX, INPP5E, TSEN34, KIAA1549, POGZ, FLVCR1, LZTFL1, ROM1, NBAS, GUCA1A, NDUFS2, BBS4, ADNP, MIR184, OCA2, TBC1D24, CDH23,
GPR143, DNMBP, TUBB4B, RBP4, MT-ATP6, HPS6, ARMC9, NOG, TEFM, ITGA2, EYS, RLBP1, CBS, PRIMPOL, NLRP3, KLHL7, RPE65, NHS, CLCC1, CRB1, TRIM44, NRL, USH1C, INPP4A, NDUFB11,
AGBL1, PLA2G6, CLCN7, NR6A1, ESPN, MC1R, CFAP20, RAX2, PITX2, ATP5MK, POMGNT1, BEST1, PDE6G, RIMS2, PDE6A, SH3BP2, AP1S2, TTLL5, GSN, PGK1, ARL2BP, STX3, LAMB2, IMPG1, CFAP410,
ERCC4, TERT, TMEM216, PCARE, GNAQ, SLC4A2, SAG, CDC42, IFT43, TMEM231, RBP3, BAP1, ESAM, WDR26, USH2A, MT-ND1, TMEM126A, BBS12, NDUFS7, TMEM126B, AIRE, XYLT1, FOXRED1, NDUFS3, OFD1,
VWA8, SLC7A14, DLD, CRYBB1, FASTKD5, IMPG2, PORCN, NDUFS4, ALMS1, PI4KA, PIK3R2, ASPA, CD109, TMEM138, FOXC1, CCR1, PRPF8, TOMM7, SLC38A8, TUBA3D, SREBF1, FRMD7, SLC39A14, PNPT1, ZMIZ1,
NDUFA1, MTR, MAG, ARL6, MYOC, PPIB, IL23R, CABP4, ITPR1, GRIP1, OPN1MW, SLC24A5, RGR, MIR140, ATP5F1E, PEX7, AHDC1, DNM1L, WAC, GJB2, FBN2, PIGA, TMEM237, ATPAF2, POMT2,
PRPF6, TUB, FXN, HLA-DRB1, IFT140, UFC1, SLC45A2, EIF2B1, FEM1B, DAGLA, CHP1, RP2, ELP4, UROD, ADAMTS10, LYST, SMARCE1, GGCX, ATP1A3, CTNS, MECR, NR2F1, NF2, MMP19, NR2E3,
LIM2, OPA3, PITX3, TGFBI, ATRX, TRAF7, CRNKL1, IL12A-AS1, SALL2, ATXN7L3, CYP4V2, FSCN2, MTFMT, TYR, NDUFAF3, ANKRD55, RAC1, ARHGEF18, CTC1, GM2A, ARL2, PRPF31, CEP164, SUFU, KAT6A,
NDUFAF5, ABCA4, BBS5, NDE1, ERAP1, SOBP, TNFSF11, RD3, FZD4, TEK, RDH12, SDCCAG8, TUBB3, CACNA2D4, MED16, PCYT1A, SCN8A, NDUFS6, CFAP418, IFNGR1, TBC1D32, FSD1L, OVOL2, TUBGCP4, GDF6,
AIP, LRMDA, KIF21A, DNA2, TLCD3B, MFRP, BLOC1S5, STAT4, NDUFS8, PDXK, SDHB, GMPPB, PITPNM3, CRYAA, IFT172, GNAS, LAMA1, MICU1, LARGE1, TIMM8A, TTC8, TSEN2, NDUFA6, PDZD7, POC1B,
PRCD, TRPM1, GTPBP2, NDP, CYP1B1, CRYGC, CEP19, CNGA1, FGFR2, KRT12, RNASEH1, TCIRG1, KERA, SLC4A11, CTNNB1, NPHP4, WASF1, BMP4, PXDN, RGS9BP, OPN1SW, FBXL4, PTPN22, HDAC4, RORA,
IL10, TLR4, ELOVL4, DHRS3, NSMCE2, BRAF, DEPDC5, RRAS2, SDHA, LRIT3, KIDINS220, HPS3, RAB28, GP1BB, PRPF3, ARL3, NDUFB10, PIK3CA, WHRN, TFE3, UROS, PRR12, NDUFA9, HKDC1, FAS,
RTN4IP1, LCA5, BBS1, CLRN1, GATA1, LRAT, TUBB2B, SF3B2, RCBTB1, AP3B1, RP9, RFT1, OAT, TMEM98, CHST6, ATP5PO, SARDH, PIGN, PANK2, RAB3A, PRPH2, HSD17B10, CACNA1F, BBS10, FOXE3,
RHO, AKT1, OGT, PDE6H, USH1G, DHX37, AFG3L2, GPR179, SMARCB1, COX7B, FAM161A, CLN3, KMT2D, IDH3A, HEXB, CERKL, RNU6-1, HLA-B, TMEM67, MKS1, P3H2, KIF14, IL12A, FRAS1, PRPS1,
USP45, TWIST1, MEN1, TASP1, RP1, IFT88, EEFSEC, MIEF1, UFM1, SPATA7, DTNBP1, OPA1, ACO2, NHEJ1, KIF1C, KIF11, MMACHC, PLOD1, GALC, FREM2, SSBP1, PEX6, CNGB3, SALL4, EFEMP1,
MT-ND2, GP1BA, HMX1, HEXA, CEP250, CDHR1, ZFX, NMNAT1, IL2RA, NFIX, MT-ATP8, ELN, OTX2, NDUFV2, SEPSECS, PRDX1, SDHD, WDR19, PROM1, CNGA3, PRSS56, NEK2, MTTP, WFS1, TENM3,
GUCY2D, CC2D2A, ATIC, PRPF4, SCLT1, TSPAN12, UBAP1L, NDUFB3, EPRS1, PANK4, NDC1, RPGRIP1, FLNA
